Phenotype: increased interleukin-1 alpha secretion
Species: Mus musculus
Database: Mouse Genome Informatics, Mammalian Phenotype annotations of single-gene genotypes
Description: increase in the production or release of an interleukin-1 subtype that occurs as a membrane-bound pro-protein form that is cleaved by proteases to form a secreted mature form; both membrane-bound and secreted forms of interleukin-1alpha are biologically active
Identifier: MP:0008654
Synonyms: increased haematopoietin-1 secretion; increased hematopoietin-1 secretion; increased IL-1a secretion; increased IL-1alpha secretion; increased IL1 alpha secretion; increased IL1a secretion
Parent terms: is a abnormal interleukin-1 alpha secretion

Genes whose perturbation gives this phenotype (4):
- Bpifa1 (BPI fold containing family A, member 1): Bpifa1<m1Ingm>/Bpifa1<m1Ingm> PMID:23499554
- Cd300lf (CD300 molecule like family member F): Cd300lf<tm1Gne>/Cd300lf<tm1Gne> PMID:20038601
- Clec4n (C-type lectin domain family 4, member n): Clec4n<tm1.2Mgne>/Clec4n<tm1.2Mgne> PMID:24343653
- Mefv (Mediterranean fever): Mefv<tm5.1(MEFV)Chae>/Mefv<tm5.1(MEFV)Chae> PMID:21600797
